Compound: HARMOL
Species: Homo sapiens
Database: DGIdb

Targets (5):
- EHMT2 (euchromatic histone lysine methyltransferase 2): DTC
- RACGAP1 (Rac GTPase activating protein 1): DTC
- RAD54L (RAD54 like): DTC
- HSD17B10 (hydroxysteroid 17-beta dehydrogenase 10): DTC
- CYP2D6 (cytochrome P450 family 2 subfamily D member 6 (gene/pseudogene)): DTC
